Organism: Escherichia coli K-12
Source: Gene Ontology annotations
Aspect: biological process
Evidence codes: IBA biological aspect of ancestor; IDA direct assay; IEA electronic annotation

Genes annotated directly (1):
- aroD (3-dehydroquinate dehydratase): involved in, IDA PMID:13198937; IDA PMID:7592767; IBA; IEA

GO term: 3,4-dihydroxybenzoate biosynthetic process
The chemical reactions and pathways resulting in the formation of 3,4-dihydroxybenzoate.
Identifier: GO:0046279
Synonyms: protocatechuate anabolism; protocatechuate biosynthesis; protocatechuate biosynthetic process; protocatechuate formation; protocatechuate synthesis
Parent terms: is a catechol-containing compound biosynthetic process; is a 3,4-dihydroxybenzoate metabolic process; is a monocarboxylic acid biosynthetic process
